Set: myotube cell development
Species: Homo sapiens
Database: Harmonizome dataset GO Biological Process Annotations 2015
Description: The process aimed at the progression of a myotube cell over time, from initial commitment of the cell to a specific fate, to the fully functional differentiated cell. Myotubes are multinucleated cells that are formed when proliferating myoblasts exit the cell cycle, differentiate and fuse. (Gene Ontology, GO_0014904)
Link: http://amigo.geneontology.org/amigo/term/GO:0014904
Set type: biological process

Genes (21):
ACTA1, BIN3, CACNA1S, CAV2, DNER, GPX1, HOMER1, IGF1, KEL, MYOD1, MYOG, MYORG, P2RX2, PPP3CA, RYR1, SKI, SMO, SMYD3, STAC3, WNT10B, XK
